GO0004396 hexokinase activity
Homo sapiens, miEAA, miRWalk GO mature

microRNAs (17):
- hsa-let-7b-5p
- hsa-miR-10a-5p
- hsa-miR-10b-5p
- hsa-miR-124-3p
- hsa-miR-125a-5p
- hsa-miR-125b-5p
- hsa-miR-1296-5p
- hsa-miR-143-3p
- hsa-miR-155-5p
- hsa-miR-23b-3p
- hsa-miR-30a-5p
- hsa-miR-375-3p
- hsa-miR-484
- hsa-miR-615-3p
- hsa-miR-93-5p
- hsa-miR-98-5p
- hsa-miR-99b-5p
